Disease: Pure Autonomic Failure
Species: Homo sapiens
Database: DisGeNET, all sources
UMLS: C0393911
Class: Disease or Syndrome

Score below 0.1, mostly text-mined (12):
- SNCA (synuclein alpha)
- DBH (dopamine beta-hydroxylase)
- PRNP (prion protein (Kanno blood group))
- SOD1 (superoxide dismutase 1)
- TPO (thyroid peroxidase)
- APP (amyloid beta precursor protein)
- GDNF (glial cell derived neurotrophic factor)
- IGFALS (insulin like growth factor binding protein acid labile subunit)
- ATXN3 (ataxin 3)
- PLAU (plasminogen activator, urokinase)
- THM (thymoma)
- TTR (transthyretin)
